Disease: non-syndromic X-linked intellectual disability 63
Species: Mus musculus
Database: Alliance of Genome Resources disease annotations
Description: A non-syndromic X-linked intellectual disability characterized by moderate to severe nonprogressive intellectual disability in males and moderate intellectual disability to normal intelligence in females that has material basis in heterozygous mutation in the ACSL4 gene on chromosome Xq23.
Identifier: DOID:0112050
Synonyms: ACSL4-RELATED CONDITION; ACSL4-related intellectual disability; INTELLECTUAL DISABILITY, X-LINKED 63; MRX63; MRX68; XLID63
Parent terms: is a non-syndromic X-linked intellectual disability; is a X-linked dominant disease
Evidence codes: IEA electronic annotation

Associated genes (2):
- Acsl3 (acyl-CoA synthetase long-chain family member 3): implicated via orthology, IEA based on Acsl (Dme)
- Acsl4 (acyl-CoA synthetase long-chain family member 4): implicated via orthology, IEA based on ACSL4 (Hsa), Acsl (Dme)
